Organism: Homo sapiens
Source: MSigDB 2026.2.Hs, GO biological process

Members (6):
- ACHE (acetylcholinesterase (Yt blood group))
- BCHE (butyrylcholinesterase)
- CHAT (choline O-acetyltransferase)
- COLQ (collagen like tail subunit of asymmetric acetylcholinesterase)
- SLC44A4 (solute carrier family 44 member 4)
- SLC5A7 (solute carrier family 5 member 7)

Gene list: GOBP_ACETYLCHOLINE_METABOLIC_PROCESS
acetylcholine metabolic process
Exact source: GO:0008291
